Compounds and their targets, Probes & Drugs
Organism: Homo sapiens

PD226128: RXFP1 (biochemical pActivity 4.55); ERAP1 (biochemical pActivity 5.04)
PD229247: RXFP1 (biochemical pActivity 4.55); HPGD (biochemical pActivity 4.65); ALDH1A1 (biochemical pActivity 4.6)
PD229458: RXFP1 (biochemical pActivity 4.55); THRB (biochemical pActivity 8.6)
WAY-311618: RXFP1 (biochemical pActivity 4.6)
PD226517: RXFP1 (biochemical pActivity 4.6)
PD226904: RXFP1 (biochemical pActivity 4.6)
PD229568: RXFP1 (biochemical pActivity 4.6)
PD232356: RXFP1 (biochemical pActivity 4.6)
PD120609: RXFP1 (biochemical pActivity 4.6); MDM2 (biochemical pActivity 5.86); TP53 (biochemical pActivity 5.86)
PD229126: RXFP1 (biochemical pActivity 4.6); RAD52 (biochemical pActivity 5.33)
WAY-322782: RXFP1 (biochemical pActivity 4.65)
PD232627: RXFP1 (biochemical pActivity 4.65)
N6-Methyladenosine: RXFP1 (biochemical pActivity 4.65); ADORA1 (cellular pActivity 5.22); ADORA3 (cellular pActivity 8.03)
WAY-272302: RXFP1 (biochemical pActivity 4.65); AMPC (biochemical pActivity 4.25)
PD226053: RXFP1 (biochemical pActivity 4.65); HTR6 (cellular pActivity 6.77)
PD231831: RXFP1 (biochemical pActivity 4.65); LMNA (biochemical pActivity 5.15)
PD231658: RXFP1 (biochemical pActivity 4.7)
PD232920: RXFP1 (biochemical pActivity 4.7)
WAY-241100: RXFP1 (biochemical pActivity 4.7); CCR1 (cellular pActivity 6.27)
WAY-616363: RXFP1 (biochemical pActivity 4.7); TGR (biochemical pActivity 4.35)
WAY-311882: RXFP1 (biochemical pActivity 4.75)
PD148301: RXFP1 (biochemical pActivity 4.75)
PD229258: RXFP1 (biochemical pActivity 4.75)
PD230303: RXFP1 (biochemical pActivity 4.75)
PD230233: RXFP1 (biochemical pActivity 4.75); MAPT (biochemical pActivity 4.8)
WAY-229628: RXFP1 (biochemical pActivity 4.8)
PD120255: RXFP1 (biochemical pActivity 4.8)
PD226565: RXFP1 (biochemical pActivity 4.8)
PD230923: RXFP1 (biochemical pActivity 4.8)
PD233559: RXFP1 (biochemical pActivity 4.8)
PD227739: RXFP1 (biochemical pActivity 4.8); TP53 (biochemical pActivity 8.0)
PD226579: RXFP1 (biochemical pActivity 4.85)
PD227107: RXFP1 (biochemical pActivity 4.9)
PD227197: RXFP1 (biochemical pActivity 4.9)
PD227429: RXFP1 (biochemical pActivity 5.0)
PD233757: RXFP1 (biochemical pActivity 5.0)
PD227099: RXFP1 (biochemical pActivity 5.0); MAPT (biochemical pActivity 4.68); HTR6 (cellular pActivity 6.16)
PD229844: RXFP1 (biochemical pActivity 5.1)
PD233040: RXFP1 (biochemical pActivity 5.1)
SPAGLUMIC ACID: RXFP1 (biochemical pActivity 5.2)
